GO term: lipopolysaccharide binding
Species: Escherichia coli K-12
Database: Gene Ontology annotations
Description: Binding to a lipopolysaccharide.
Identifier: GO:0001530
Synonyms: LPS binding
Parent terms: is a lipid binding; is a carbohydrate derivative binding
Aspect: molecular function
Evidence codes: IBA biological aspect of ancestor; IDA direct assay; IEA electronic annotation; IPI physical interaction; NAS non-traceable author statement; RCA reviewed computational analysis

Genes annotated directly (4):
- lptA (lipopolysaccharide transport system protein LptA): enables, IEA
- lptE (lipopolysaccharide assembly protein LptE): enables, IDA PMID:24938785; IBA
- ompF (outer membrane porin F): enables, IDA PMID:2442135
- skp (periplasmic chaperone Skp): enables, IPI with ompA PMID:17928002; RCA PMID:15304217

Complexes and other annotated entities (2):
- lptBFG LPS ABC transporter complex: enables, IDA PMID:19500581
- LptDE outer membrane translocon complex: enables, NAS PMID:16861298
